Organism: Pseudomonas aeruginosa PAO1
Source: Gene Ontology annotations
Aspect: molecular function
Evidence codes: IBA biological aspect of ancestor; IEA electronic annotation

Genes annotated directly (2):
- tyrS2: enables, IEA; IBA
- tyrS1: enables, IEA; IBA

GO term: tyrosine-tRNA ligase activity
Catalysis of the reaction: L-tyrosine + ATP + tRNA(Tyr) = L-tyrosyl-tRNA(Tyr) + AMP + diphosphate + 2 H+.
Identifier: GO:0004831
Synonyms: tyrosyl-tRNA synthetase activity
Parent terms: is a aminoacyl-tRNA ligase activity
